# callus culture

Organism: Homo sapiens
Source: Harmonizome dataset TISSUES Text-mining Tissue Protein Expression Evidence Scores
Set type: tissue
Association: protein-tissue associations from automated text-mining of biomedical literature
Measurement: association by text-mining

The callus culture is a technique of tissue culture, it is usually carried out on solidified gel medium in the presence of growth regulators and initiated by inoculation of small explants or sections from established organ or other cultures (the inocula). Plant cell calluses may be made to differentiate into the specialized tissues of a whole new plant, with the addition of a number of hormones or enzymes. This is an ability known as totipotency. Callus cultures can be indefinitely maintained through regular sub-culturing. (BRENDA Tissue and Enzyme Source Ontology, BTO_0004361)

Genes (103):
IDI2, LRBA, CTU1, ADH1A, H3C13, H3C14, H3C15, MAPK6, ADH4, HLF, IDI1, ADH1B, MDH2, ADH6, LCMT2, DHPS, LPCAT3, CAT, GLB1, MUC5B, BAIAP2, IDH2, AMT, GLDC, MIER1,
BOLL, H2AC14, H2AC7, H2AC12, H2AJ, MACROH2A2, H2AC17, H2AB1, H2AB2, H2AZ2, SRRM2, H2AC11, KIN, SOD2, H2AC8, H2AC4, FBP1, GML, SIRT5, SIRT7, MACROH2A1, ELOVL6, SIRT4, MRS2, CKAP2,
MPG, ARAF, MAT1A, SIRT6, TYR, MGAM, GART, WNT10A, FANCD2, TIPARP, PGD, ISG20, AGPS, ADH5, GALP, MDH1, GSR, F9, SKAP2, SIRT3, CSTB, H3C12, H3C8, H3C11, H3C4,
H3C7, H3C2, SULT1E1, SIRT2, ACP3, CSF2RA, FDPS, CAMK2B, H3C6, EN1, KLHL27, H3C3, H3C10, H3C1, TFAP2A, GLUL, CYCS, MUSTN1, SLC25A16, SORD, ENO1, MPIG6B, MMP10, GUSB, PGK1,
H2AC20, H2AC18, H2AC19
